NCI-H1703
Homo sapiens, Enrichr library DepMap WG CRISPR Screens Broad CellLines 2019

Set type: genes whose CRISPR knockout reduces the fitness of a cancer cell line
Resource: https://depmap.org/

Genes (494):
NDUFAF7, LIMS1, ADSS2, MRPS33, PTCD1, SUCO, CSDE1, COXFA4, SHMT2, CYP4F11, SLC44A3, SLC4A5, CDK4, NPIPA5, MRPL22, ECSIT, GJA5, RNF41, CAMLG, REXO2, OCIAD1, HEATR3, NDUFA5, NSUN4, NDUFS8,
CTDNEP1, PCGF6, TFB1M, HEXIM1, LIG3, COQ6, ATP5PB, NUBPL, CABIN1, CRAT, LCE1E, C1orf74, OR4N4, SEPTIN2, SLC7A1, FDX2, MIB1, SLC25A46, MDH2, ARID3A, UQCR10, STX4, SP1, TRIT1, TAF12,
KCTD10, ASS1, LIPT1, CTSK, GATC, VPS45, LIAS, MRPL23, TTF1, HSP90AB1, NOA1, MRM3, TRUB2, PDCL, PCED1B, LEMD2, SELENBP1, DOLPP1, CPAMD8, WDR88, ANP32E, TMEM242, CARM1, PPHLN1, BRD2,
MTRFR, MRPL47, TAF6L, COQ7, DDX39B, ZBTB7A, MSL1, YME1L1, SUDS3, ENSA, COX10, HNRNPA1L2, ARHGAP11B, CCNC, SMG8, CRK, MTF1, RIF1, SLC3A2, INTS12, GLS, ATMIN, SP3, FBXO42, CNOT11,
SCYL1, TEKT2, RFX5, ATP5PF, ADAR, ELP4, OPA1, GOLGA6D, PNPLA8, DFFB, MRPS2, NDUFA10, SLC31A1, NGRN, NDUFV1, ITGB5, NDUFAF1, FOXL2, AAAS, CCDC107, KPNA6, PAXIP1, MRPL24, COA5, NDUFS3,
PIK3CA, ENKD1, TMIGD1, DAZAP1, NDUFV2, PPP1R14B, TRMT6, MCRS1, CREBBP, DNAAF5, MCAT, NDUFC1, S100A11, CIT, KCNK4, CCP110, CERS2, COA3, CLUH, B3GNT4, SIRT7, TMT1A, FECH, PEX11B, STAMBP,
NDUFS1, TM7SF2, MTERF4, RCOR2, FLII, MRTFA, TAPT1, MRPL44, ZNF629, WDR83OS, KRT17, ACOT12, UTP6, TXN2, SGPP1, DPY30, ZNF174, NDUFA9, MRPS18C, SET, TMOD4, MRPL37, KHSRP, SPPL2C, RBM15,
UGP2, BRD8, MRM2, CERCAM, WWTR1, KIF22, IPPK, CENPP, PLEKHN1, IBA57, UBE2Z, ATP6V0D1, CHCHD3, RMND1, LLPH, TNS3, DNAJC13, CCND2, COX11, PET100, IMMP2L, DLD, DHX30, CIRSR, COX18,
LMNA, CDCA3, ELMO2, PPP2R2A, ARF6, C19orf25, ATP5MG, SLC30A9, RBM5, ZMIZ1, ARMC6, MAEA, MRPL1, TEAD4, SLC25A19, LIN52, MMAB, MAIP1, POLR1G, ACACA, DPF2, RHOA, NFU1, PCNP, DCPS,
NDUFB9, ILK, ABCG1, MRPL46, SMUG1, NDUFAF5, ARF1, MRPL58, EMC6, NDUFB2, TBL1XR1, LURAP1, MYCBP, PDK2, GOLGA7B, FUBP1, KMT5A, SCO2, LARP1, KIF15, OGDH, MED25, ANKRD31, CPAP, TMEM127,
SV2A, NAGLU, PSD, TRNAU1AP, ZNF335, PXN, DDX28, CCDC6, ARHGAP11A, CS, GCSH, PHF23, RPIA, KIAA1143, FASTKD4, MTX2, ITGAV, MIX23, ZC3HC1, PGM3, NDUFB3, GTPBP10, KMT2B, NDUFA13, FOXRED1,
PDCD6IP, FIS1, ATXN7L3, PARL, MTRF1L, H2BC15, COA6, BBLN, KIFBP, TADA1, COX6B1, VPS16, MRPS28, DDX19B, BTAF1, HTRA2, EXT2, DDI2, DARS2, DCAF4, SNRPA, INO80B, ACTR5, ACLY, ELOF1,
KIF18B, C6orf136, TYMS, LUC7L2, ADAMTSL4, MINDY1, ITPK1, C11orf68, ATP23, EMC2, MAPRE1, RHEB, NPM3, TAF3, DIDO1, CEP135, SERF2, GON4L, EED, NDUFC2, GATAD2A, LTB4R2, TMED10, MTG1, PYURF,
CHD1, MRPL48, FDX1, TRAF2, FH, RBM33, SCNM1, PDGFRA, MZT2A, CD101, SAP130, FCGR1BP, NDUFB7, ANXA9, ALX3, MEAF6, LARP4, GOLGA6L6, C3orf38, CDK12, MED15, HNRNPF, POLDIP3, TMEM167A, DELE1,
TRMT10C, PDS5A, TROAP, COX6A1, GTF3C3, EAF1, LTBP3, FKBP1A, RFK, KXD1, CEP97, TBP, RNF115, NDUFS7, SLC25A22, MRPL30, BRAT1, SPTSSA, GPHRA, HJV, CEP55, PRDX1, GTF2H2, COX4I1, GAS2L2,
PSMD9, COQ5, SLC25A20, RPUSD3, MEX3A, HMBS, GGNBP2, TAF1A, RANBP3, OMA1, EIF2AK1, RNASEH2A, DDN, POLR2M, KDSR, RABL2A, ASF1A, MARCHF5, TWF1, UAP1, EIF4EBP1, CDH5, C17orf58, NARS2, HAO2,
LSM10, CLK2, PABIR1, NF2, LCE3A, API5, NBPF15, NSRP1, GFM2, TIMM17A, MRPL51, POLG, LCMT1, TUBD1, PHACTR4, PCNT, KLF7, MAPKAP1, SCO1, RBX1, OSBP, CDS2, SYNPO2L, CAD, TRNP1,
XPOT, DUSP3, UMPS, DMAC1, DLST, SMARCA5, ST13, COX19, ATP5F1A, RBSN, RPL13A, ARMC5, HAX1, CLTB, GPR61, WARS2, SOX10, SYT15, PAICS, ATP13A1, UBIAD1, NFIB, TEFM, ZFP36L1, HAUS2,
ATP5PD, BTF3, CKAP2, SECISBP2, VPS72, MAPK14, ALAD, PRMT7, ATP5MC1, COX14, LIN54, SP2, PDE12, ARPC2, KIF2C, MT1H, KHDC4, DNMT1, RPUSD4, RANBP10, NUDT17, MRPL11, CBLN1, SMARCA4, PGM5,
ELAVL1, CARS2, CEP68, CLPB, TGIF1, PGPEP1, DTD2, PAGR1, USE1, MT2A, IDH3A, PRODH, UXS1, CHTOP, TAF4, UROS, ATP5PO, ACD, OR4N2
